Horner syndrome
Homo sapiens, Human Phenotype Ontology gene annotations

An abnormality resulting from a lesion of the sympathetic nervous system characterized by a combination of unilateral ptosis, miosis, and often ipsilateral hypohidrosis and conjunctival injection.

Identifier: HP:0002277
Synonyms: Horner's syndrome; Oculosympathetic palsy
Parent terms: is a Ptosis; is a Miosis; is a Abnormal autonomic nervous system physiology
Child terms with annotated genes: Congenital Horner syndrome (1)

Genes with this phenotype in their diseases (8):
- HACE1 (HECT domain and ankyrin repeat containing E3 ubiquitin protein ligase 1): Neuroblastoma (ORPHA:635, occasional)
- LIN28B (lin-28 RNA binding posttranscriptional regulator B): Neuroblastoma (ORPHA:635, occasional)
- PHOX2B (paired like homeobox 2B): Neuroblastoma (ORPHA:635, occasional)
- KIF1B (kinesin family member 1B): neuroblastoma, susceptibility to, 1 (OMIM:256700)
- TM2D3 (TM2 domain containing 3): neurocardiorenal malformation syndrome (OMIM:621379, 1/1)
- ALK (ALK receptor tyrosine kinase): Neuroblastoma (ORPHA:635, occasional)
- LMO1 (LIM domain only 1): Neuroblastoma (ORPHA:635, occasional)
- MYCN (MYCN proto-oncogene, bHLH transcription factor): Neuroblastoma (ORPHA:635, occasional)

Further genes annotated to more specific terms (1):
- GNB2 (G protein subunit beta 2)
